Organism: Candida albicans SC5314
Source: Gene Ontology annotations
Aspect: biological process
Evidence codes: IMP mutant phenotype

Genes annotated directly (17):
- VPS28 (ESCRT-I subunit protein): acts upstream of or within, IMP PMID:20581294
- RIM101 (alkaline-responsive transcriptional regulator): acts upstream of or within, IMP PMID:15590834; IMP PMID:20581294
- VPS36 (ESCRT-II subunit protein): acts upstream of or within, IMP PMID:20581294
- RIM20 (Rim20p): acts upstream of or within, IMP PMID:15590834
- SNF7 (ESCRT-III subunit protein): acts upstream of or within, IMP PMID:15590834; IMP PMID:20581294
- MVB12 (Mvb12p): acts upstream of or within, IMP PMID:20581294
- BRO1 (Bro1p): acts upstream of or within, IMP PMID:20581294
- RIM9 (Rim9p): acts upstream of or within, IMP PMID:19230847
- SOD2 (superoxide dismutase): acts upstream of or within, IMP PMID:12898709
- NDT80 (transcription factor): acts upstream of or within, IMP PMID:20041210
- GZF3 (Gzf3p): acts upstream of or within, IMP PMID:20041210
- VPS22 (ESCRT-II subunit protein): acts upstream of or within, IMP PMID:20581294
- VPS4 (AAA family ATPase): acts upstream of or within, IMP PMID:20581294
- TCO89 (Tco89p): acts upstream of or within, IMP PMID:17298473
- VPS20 (ESCRT-III subunit protein): acts upstream of or within, IMP PMID:20581294
- DOA4 (ubiquitin-specific protease): acts upstream of or within, IMP PMID:20581294
- RIM21 (Rim21p): acts upstream of or within, IMP PMID:19230847

GO term: cellular response to lithium ion
Any process that results in a change in state or activity of a cell (in terms of movement, secretion, enzyme production, gene expression, etc.) as a result of a lithium (Li+) ion stimulus.
Identifier: GO:0071285
Parent terms: is a response to lithium ion; is a cellular response to metal ion
